Organism: Homo sapiens
Source: Enrichr library ARCHS4 TFs Coexp
Set type: genes whose expression correlates most with the named gene across public RNA-seq samples
Resource: http://amp.pharm.mssm.edu/archs4

Genes (299):
CARINH, ITGAL, PIK3CD, PARP8, CD6, TRBC2, HIVEP2, OGT, RP11-686D22.10, GFI1, CELF2, GPR174, DENND1C, GIMAP1, BCL11B, ACAP1, LAIR1, CARD8, BTN3A3, HCLS1, TUBGCP6, TCF3P1, FLT3, ZBED2, DNAH1,
STAT4, RBL2, CD5, INPP5D, VPS13C, PGBD4P1, PIK3AP1, DOCK8, MYO1G, MEF2D, NLRP1, TRAF3IP3, PRKCQ, IL17RA, RORA, SLC12A6, USF3, SLFN12L, KLF12, SLFN5, STK4, SEMA4D, EVI2B, FGD3, TPT1,
MYB, ELF1, SOS2, IPCEF1, ELK4, ZAP70, CACNA1I, SLAMF6, STAT5B, GIMAP6, TMIGD2, TMEM71, RASGRP1, LAT, FHIT, ELMO1, ARHGEF6, CD28, RP11-402J7.2, UBASH3A, IRF2BP2, ETS1, CARMIL2, CCNT2, ARHGAP25,
TXNIP, CCDC88C, DOCK10, RASGRP2, BACH2, ARHGEF1, TBC1D10C, CTB-133G6.1, TRBV15, RPL7AP28, ARL4C, BAHCC1, CDKN1B, JUND, AOAH, NLRC3, AGO4, SPN, BICRAL, ARHGEF3, CD38, CDC42SE2, CYTIP, TRAV23DV6, KANSL1,
RASSF2, RRAGA, TIFAB, MORC3, RICTOR, MKLN1, DOCK11, ABHD15, PSD4, CLEC2D, MYCBP2, FYB1, WIPF1, CCDC69, IL16, ARHGAP45, GPRIN3, INPP4A, S1PR4, MLLT10P2, XRN1, FUT7, ATP2A3, LYST, CYTH1,
EVI2A, TMC8, GDI2P2, TNFRSF9, TRBV3-1, DEF6, RNF125, ARHGAP30, PRKCH, ATF7IP, ITGA4, ZNF276, GOLGA8N, KCNAB2, PTPRC, CARD11, IKZF1, ZNF416, CDH6, LAT2, CYTH4, TIGIT, SYNE3, RUNX3, RUNX1,
AAK1, STK17B, KLF13, PTK2B, GPR150, NFIL3, UMODL1, HELB, EPHB6, NCKAP1L, ANKRD44, CLK1, SPOCK2, CISH, SUN2, IL2RA, ZC3H12D, CYLD, RP11-177C12.1, PATL2, SEPTIN1, ERCC5, P2RY8, GBP2, HERC1,
SMARCA2, DYRK1A, PDE7A, CNOT8, NLRC5, RIPOR2, RAB37, TRGC1, GIMAP2, AKAP13, RNF213, PIK3IP1, GRK2, SLC7A6, DISC1, AKNA, DOCK2, SNX20, CYFIP2, MBNL1, RASA2, LNPEP, TMC6, KAT6A, ARAP2,
KCNA3, SYTL1, DNTT, RCSD1, GPR171, PARVG, SEPTIN6, DDX17, JAK3, GVINP1, EVL, IL3RA, SH2D3C, RGS19, CNTRL, CD7, IL7R, SNRK, ABLIM1, PNRC1, FAM107B, PLCB2, ADCY7, C11orf21, RP11-488L18.4,
RASSF5, EMB, RP11-452D12.1, CTD-2207O23.3, NFATC2, LEF1, TESPA1, CD3E, THEMIS, LCP2, SETD1B, ARHGAP4, HACD4, CSRNP1, GNPTG, MAP3K1, ZNF101, FLI1, RFX8, LDLRAD4, FAM78A, ATM, RASAL3, ABC13-47488600E17.1, MDM4,
FMNL1, GIMAP5, BTN3A1, CD53, TNFAIP8, TXK, ITPKB, LCP1, ITSN2, TRBC1, CXCR4, PAG1, APBB1IP, CAMK4, ANGPT4, KLF2, SIK3, MED13L, RNPC3, HECA, LRCH4, P2RX1, TRABD2A, PSTPIP1, MLLT6,
FNBP1, CD247, RCAN3, CERKL, ERAP2, PCNX1, TAGAP, SASH3, PIK3R1, PRKCB, SYTL3, MARF1, SSH2, TBX21, TCF7, FYN, LIMD2, GOLGA8R, ZNF831, LRRC63, FNBP4, RAC2, C8orf44-SGK3, GOLGA8J

Gene set: SATB1 human tf ARCHS4 coexpression
